Organism: Drosophila melanogaster
Source: Gene Ontology annotations
Aspect: biological process
Evidence codes: IMP mutant phenotype

Genes annotated directly (2):
- eloF (elongase F): involved in, IMP PMID:17360514
- Fad2 (Fad2): involved in, IMP PMID:16907833

Further genes annotated to more specific terms (7):
qm Est-6 Fpps Elo68alpha bond Desat1 qless

GO term: pheromone metabolic process
The chemical reactions and pathways involving pheromones, a substance that is secreted and released by an organism and detected by a second organism of the same or a closely related species, in which it causes a specific reaction, such as a definite behavioral reaction or a developmental process.
Identifier: GO:0042810
Synonyms: pheromone metabolism
Parent terms: is a secondary metabolic process; is a hormone metabolic process
Child terms with annotated genes: pheromone biosynthetic process (7)
